Compound: Hydroxy vardenafil
Species: Homo sapiens
Database: Probes & Drugs

Targets (4):
- PDE5A (phosphodiesterase 5A): biochemical pActivity 8.3
- PDE1A (phosphodiesterase 1A): biochemical pActivity 7.7
- PDE1C (phosphodiesterase 1C): biochemical pActivity 7.7
- PDE1B (phosphodiesterase 1B): biochemical pActivity 7.7
